# SKOR1 (SKI family transcriptional corepressor 1)

Organism: Homo sapiens
Source: ChEA3 tissue library, skin
Content: genes co-expressed with the factor in samples of this tissue

Co-expressed genes (300):
RP11-111F5.6 RP11-776K3.1 PPP1R2P1 TMEM167AP1 CTD-2006C1.10 RP11-11M20.2 ZNF878 RPL23AP94 RP11-440D17.5 AC011530.4 SH3GL2 BNIP3P25 NEUROD6 KCNH7 PPP3R2 MTND1P28 DUX4L27 HEPACAM2 DUX4L37 RP11-351O1.4 ATP2B3 GLULP6 RP5-1173I20.1 RP11-163O19.8 CCER2
RP5-875O13.7 RAP1GAP RP4-669B10.6 CPLX2 DUX4L34 LHX3 CNTN2 USH2A TAC3 GABRD INSRR ATOH1 ASNSP6 SEZ6L CATSPER4 C1QL2 CTD-2012B7.1 C2orf78 GSG1L2 GRXCR1 RP6-60B16.1 LINC03052 DACH1 TRAV40 RP11-566K19.9
CTC-523E23.10 RP1-57E3.1 FRG2EP VN1R76P MARK2P10 RP5-1033H2.1 H2AB2 VDAC2P4 ODF1 PRAMEF18 RP11-365D9.1 CTD-2151A2.2 OR13C3 RBPJP5 RP11-718L23.1 SLC25A15P3 KCND2 GKN3P RP11-326L9.2 RP11-486E2.1 RP3-400B16.2 IL2 RP11-424M22.1 SRRM5 CTD-2525I3.8
UNCX SPATA31D3 RP11-788M5.3 AC138645.1 CELA2B GTF3AP1 ANP32CP AC114783.1 TBX19 NXF5 RP11-121C6.4 PSMA8 TMBIM7P RBFOX1 TULP3P1 RP11-528A10.1 RP11-335L23.2 CNR1 KRABD5P1 NHLH1 GPR88 OTOF RP11-248E9.7 MTCO1P31 USH1C
CH507-42P11.1 AC009487.6 KCTD9P6 PITPNM2 SETP22 RP11-203F10.1 SPTBN4 KCNA6 MED15P6 RP11-91P24.1 BRIX1P1 RLIMP2 RP3-450M14.1 CTB-88F18.4 RPF2P1 ESRRG HIGD1AP5 STK25P1 RPL12P9 TMEM25 MYO15A FAM187A PAX2 TRIM74 OLIG3
CDH23 SNX18P24 AC097533.1 RP11-814E24.3 CRYBA2 RP11-780M14.1 GCGR SLC25A1P1 SALL4P7 MS4A12 CTC-512J14.5 KRT20 RP11-420O16.2 SLC6A3 OBSCN-AS1 LRTM2 ADAM11 SYN2 TSEN15P3 RP4-810F7.1 DEFB106A ELOCP30 RP5-967N21.2 UBE2DNL ACTR3BP6
OR7A3P RP1-127L4.10 OR10T2 CORO7-PAM16 CCT8L1P PGBP MTND1P26 SLC4A9 RP13-177J6.3 RP11-111G20.3 CPLX3 RP4-551E13.2 AC010141.4 RP11-98P2.1 CTB-60E11.12 RP4-669P10.19 KRT18P50 RP11-550A18.1 CCR12P TMEM74 OR1B1 MARK2P15 CICP26 CTD-2151A2.3 FAT1P1
RP1-139D8.6 RBMXL2 RP11-432M8.11 GARIN5B SNRPGP1 CBFA2T3 PDIA2 GFI1 IGBP1P1 SIGLEC21P SLC6A18 RP11-955H22.4 OR4A47 AC127383.1 SNAPC5P1 RP11-118M12.2 RP11-640A1.4 HLA-S OPTC AP000567.27 FTH1P27 RP11-38O14.5 RP11-109E12.4 CLUHP8 TEKTL1
OR51A9P MTND5P4 CTD-2027G2.1 IGHVIII-20-2 RP11-505P4.5 RP11-183E9.2 ADAM24P DUX4L33 FKBP4P7 AC005178.1 UBE2MP1 OR4A2P HMGB3P13 UROC1 CHMP1AP1 CTD-2623H2.7 SULT1D1P MTND1P5 DEFB113 CTC-338M12.13 RP11-776A13.2 RP11-539D10.2 RP11-503I22.2 RP11-44N17.2 RP11-690C23.5
RP11-131M6.1 IMPDH1P11 AC103564.6 ADIG OR2B8 CICP18 RESP18 RP11-495P10.4 AIFM3 RBMY1J OR5AC4P DUX4L50 DUX4L17 FAM27E2 VN1R5 SERPINA2 RANBP10 SPATA31A6 ASB15 SYT9 OR4H12P OR2AP1 ENO1P2 OR5AC1 RP11-757O6.7
GUCY2GP XPOTP1 PTCHD3P2 RP11-757O6.4 RP11-74K11.1 RARRES2P11 RP11-179D22.1 OR7E87P FSCB GPR31 RP11-242C24.3 AC092568.1 RP11-536C10.19 SLC8A2 OR52I1 RP13-726E6.2 SLC9B1P4 CEACAM16 C5orf67 OR2T2 CICP19 NRXN1 SLIT1 C20orf202 ENTPD8
CROCC NLRP2B TMEM132E CTD-2049O17.1 SLC22A24 BOD1L2 SPATA31D2P GAB4 TBC1D3P2 CYP11B1 CTD-2501O3.2 FIGLA PRELID1P4 ABBA01000934.1 OR8A1 SPPL2B TM4SF5 GNAT3 DPY19L2P1 KRT18P33 GCSHP3 WIZP1 RBPJL AC104698.2 MEIKIN
